Gland ductal cell, Esophagus
Homo sapiens, CellMarker 2.0

Papers: scRNA-seq assessment of the human lung, spleen, and esophagus tissue stability after cold preservation. Genome biology 2020 (PMID 31892341)
Tissue: Esophagus
Condition: normal

Marker genes (2):
- KRT23 (keratin 23): experiment (PMID 31892341)
- KRT7 (keratin 7): experiment (PMID 31892341)
